Organism: Mus musculus
Source: miEAA, GO Annotations indirect mature

microRNAs (1):
mmu-miR-1a-3p

microRNA set: regulation of phenotypic switching (GO:1900239)
